Glutamate receptor ionotropic NMDA 2C (GluN2C)
Therapeutic Target Database, literature-reported target

Gene: GRIN2C
Synonyms: NR2C; NMDAR2C; N-methyl D-aspartate receptor subtype 2C; Glutamate receptor ionotropic, NMDA 2C; Glutamate [NMDA] receptor subunit epsilon-3; GluN2C
Function: Component of NMDA receptor complexes that function as heterotetrameric, ligand-gated ion channels with high calcium permeability and voltage-dependent sensitivity to magnesium. Channel activation requires binding of the neurotransmitter glutamate to the epsilon subunit, glycine binding to the zeta subunit, plus membrane depolarization to eliminate channel inhibition by Mg(2+). Sensitivity to glutamate and channel kinetics depend on the subunit composition (Probable). Plays a role in regulating the balance between excitatory and inhibitory activity of pyramidal neurons in the prefrontal cortex. Contributes to the slow phase of excitatory postsynaptic current, long-term synaptic potentiation, and learning (By similarity).

Drugs by highest clinical status
Terminated: L-689560 (antagonist)
Investigative: DQP-1105 (modulator (allosteric modulator)); N1-dansyl-spermine (blocker (channel blocker)); d-CCPene (antagonist); UBP141 (antagonist); LY233053 (antagonist); d-AP5 (antagonist); [3H]CPP (antagonist); 2-Methylamino-succinic acid(NMDA) (agonist); [3H]MDL105519 (antagonist); [3H]CGP39653 (antagonist); homoquinolinic acid (agonist); [3H]dizocilpine (blocker (channel blocker)); CGP61594 (antagonist); (RS)-(tetrazol-5-yl)glycine (agonist); [3H]CGS19755 (antagonist); L-aspartic acid (agonist); D-aspartic acid (agonist)
